GO term: beta-1,3-galactosyl-O-glycosyl-glycoprotein beta-1,6-N-acetylglucosaminyltransferase activity
Species: Canis lupus familiaris
Database: Gene Ontology annotations
Description: Catalysis of the reaction: UDP-N-acetyl-D-glucosamine + beta-D-galactosyl-(1->3)-N-acetyl-D-galactosaminyl-R = UDP + beta-D-galactosyl-(1->3)-[N-acetyl-beta-D-glucosaminyl-(1->6)]-N-acetyl-D-galactosaminyl-R. This reaction is the addition of N-acetyl-alpha-D-glucosamine to the core 1 structure of O-glycans forming core 2.
Identifier: GO:0003829
Parent terms: is a acetylglucosaminyltransferase activity; is a catalytic activity, acting on a glycoprotein
Aspect: molecular function
Evidence codes: IBA biological aspect of ancestor; IEA electronic annotation

Genes annotated directly (2):
- GCNT1 (glucosaminyl (N-acetyl) transferase 1): enables, IBA; IEA
- GCNT3 (glucosaminyl (N-acetyl) transferase 3, mucin type): enables, IEA
